# MP_ABNORMAL_PROERYTHROBLAST_MORPHOLOGY

Organism: Mus musculus
Source: MSigDB 2026.2.Mm, Mammalian Phenotype Ontology

any structural anomaly of the immature, nucleated erythrocyte precursors that give rise to reticulocytes and are derived from erythroid progenitor cells

Members (75):
- Ago2 (argonaute RISC catalytic subunit 2)
- Ank1 (ankyrin 1, erythroid)
- B4galt1 (UDP-Gal:betaGlcNAc beta 1,4- galactosyltransferase, polypeptide 1)
- Blm (Bloom syndrome, RecQ like helicase)
- Bnip3l (BCL2/adenovirus E1B interacting protein 3-like)
- Bpgm (2,3-bisphosphoglycerate mutase)
- Brd1 (bromodomain containing 1)
- Cbfb (core binding factor beta)
- Cd59b (CD59b antigen)
- Chrna7 (cholinergic receptor, nicotinic, alpha polypeptide 7)
- Chrnb2 (cholinergic receptor nicotinic beta 2 subunit)
- Col10a1 (collagen, type X, alpha 1)
- Cpox (coproporphyrinogen oxidase)
- Cxcl12 (C-X-C motif chemokine ligand 12)
- Dcc (DCC netrin 1 receptor)
- Diaph3 (diaphanous related formin 3)
- Dido1 (death inducer-obliterator 1)
- Dnm2 (dynamin 2)
- E2f4 (E2F transcription factor 4)
- Epor (erythropoietin receptor)
- Exoc6 (exocyst complex component 6)
- Fancd2 (Fanconi anemia, complementation group D2)
- Fbxo7 (F-box protein 7)
- Fgfrl1 (fibroblast growth factor receptor-like 1)
- Fli1 (Fli1 proto-oncogene, ETS transcription factor)
- Gata1 (GATA binding protein 1)
- Gja1 (gap junction protein, alpha 1)
- Gt(ROSA)26Sor (gene trap ROSA 26, Philippe Soriano)
- Hemgn (hemogen)
- Ifng (interferon gamma)
- Ikzf1 (IKAROS family zinc finger 1)
- Il2rg (interleukin 2 receptor, gamma chain)
- Ing5 (inhibitor of growth family, member 5)
- Irf2bp2 (interferon regulatory factor 2 binding protein 2)
- Kit (Kit proto-oncogene receptor tyrosine kinase)
- Klf1 (Kruppel-like transcription factor 1 (erythroid))
- Kmt2a (lysine (K)-specific methyltransferase 2A)
- Lcn2 (lipocalin 2)
- Lig4 (ligase IV, DNA, ATP-dependent)
- Lyn (Lyn proto-oncogene, Src family tyrosine kinase)
- Mcm3 (minichromosome maintenance complex component 3)
- Npm1 (nucleophosmin 1)
- Parp2 (poly (ADP-ribose) polymerase family, member 2)
- Pcbp2 (poly(rC) binding protein 2)
- Pdgfb (platelet derived growth factor subunit B)
- Picalm (phosphatidylinositol binding clathrin assembly protein)
- Pklr (pyruvate kinase liver and red blood cell)
- Plcg1 (phospholipase C, gamma 1)
- Plek2 (pleckstrin 2)
- Polg (polymerase (DNA directed), gamma)
- Prdx2 (peroxiredoxin 2)
- Prkab1 (protein kinase, AMP-activated, beta 1 non-catalytic subunit)
- Pus1 (pseudouridine synthase 1)
- Rasa3 (RAS p21 protein activator 3)
- Relb (Relb proto-oncogene, NFKB subunit)
- Rnh1 (ribonuclease/angiogenin inhibitor 1)
- Rpl5 (ribosomal protein L5)
- Rplp1 (ribosomal protein lateral stalk subunit P1)
- Rps12 (ribosomal protein S12)
- Samd9l (sterile alpha motif domain containing 9-like)
- Slc48a1 (solute carrier family 48 (heme transporter), member 1)
- Slc4a1 (solute carrier family 4 (anion exchanger), member 1)
- Slc7a1 (solute carrier family 7 (cationic amino acid transporter, y+ system), member 1)
- Slfn14 (schlafen 14)
- Smap1 (small ArfGAP 1)
- Spi1 (Spi-1 proto-oncogene)
- Spta1 (spectrin alpha, erythrocytic 1)
- Tdp2 (tyrosyl-DNA phosphodiesterase 2)
- Tmod3 (tropomodulin 3)
- Trpc2 (transient receptor potential cation channel, subfamily C, member 2)
- Tsc22d3 (TSC22 domain family, member 3)
- Tspo2 (translocator protein 2)
- Ttc7 (tetratricopeptide repeat domain 7)
- Unc93b1 (unc-93 homolog B1, TLR signaling regulator)
- Zc3h12a (zinc finger CCCH type containing 12A)

Exact source: MP:0002416
